Disease: Familial isolated café-au-lait macules
Species: Homo sapiens
Database: Orphanet rare diseases and associated genes
Description: A rare hyperpigmentation of the skin characterized by the presence of several café-au-lait macules without any other manifestations of neurofibromatosis or any other systemic disorder. The macules may appear in infancy, but usually they are detected after 2 years of age. Hyperpigmented lesions may have smooth or irregular borders. Their size vary from a few millimeters to more than 10 cm.
Identifier: ORPHA:2678
Parent terms: is a Genetic hyperpigmentation of the skin; is a Hyperpigmentation of the skin

Associated genes (1):
- LZTR1 (leucine zipper like post translational regulator 1): disease-causing germline mutation(s), PMID:39140257
